Organism: Homo sapiens
Source: Enrichr library Rummagene signatures
Set type: gene sets mined from supplementary tables of open-access papers
Resource: https://rummagene.com/

Labelled down (156):
CTDSP1, E2F1, EIF2AK4, ERF, ETS1, F2, F2RL1, FABP4, FBXW11, HIF1A, HINT1, HMG20B, HMGA1, HNRNPUL1, HSF1, IGF2, ILK, IRAK1, IRF7, ITGA6, JUN, KHSRP, KLF6, LEFTY1, LGR4,
LTF, MAF1, MAML1, MAP2K3, MAP3K5, MAVS, MBTD1, MECP2, MED1, MED12, MED15, MED25, MET, MKKS, MKNK2, MLLT1, MNDA, MTA2, NAA60, NCOA2, NEDD4L, NFKB2, NFKBIL1, NFYC, NKX6-1,
NME1-NME2, NME2, NME2P1, NOS1, NR2F2, NR5A2, ORC1, OTUD7B, OVOL1, P2RY1, PAWR, PBX1, PCK1, PIM1, PINK1, PIWIL2, PLA2G1B, PNRC1, POFUT1, POM121, POM121B, POM121C, PRDM16, PRKCSH, PRKD2,
PRKDC, PROX1, PSMB10, PTK2B, PTPN22, PYHIN1, RAF1, RBM14, RBM14-RBM4, RBPJ, RBX1, REL, RGS2, RHOG, RNF40, RNF41, RNH1, RPL39, RPLP0, RPLP0P6, RPS2, RPS6KB2, S1PR1, SALL2, SAMHD1,
SAV1, SCRT2, SETD7, SFPQ, SIRT6, SIX3, SLC9A1, SMAD6, SMARCA2, SMARCB1, SMARCD1, SMARCD3, SMO, SNRNP70, SORBS3, SOX8, SPRED2, SRPK1, SRSF9, SSB, STAT1, STRAP, SUB1, SUPT5H, TADA3,
TAF11, TAF6, TARBP2, TCF19, TCF3, TCF7L1, TET2, TFAM, TFPT, TICAM1, TIPARP, TNFSF13, TNIP2, TOP1, TRIB2, TRIM11, TRIM24, TRIM38, TRIM8, TSKU, USP16, USP21, VTN, WWC1, YAP1,
ZBTB16, ZFHX3, ZNF219, ZNF362, ZNF667, ZNF704

Gene list: PMC6547541-13059 2019 1713 MOESM2 ESM.xlsx-PageRank DN-Unnamed 40
Study: PMC6547541
